Organism: Sus scrofa
Source: Gene Ontology annotations
Aspect: biological process
Evidence codes: IEA electronic annotation

Genes annotated directly (2):
- ADAM10 (ADAM metallopeptidase domain 10): involved in, IEA
- PSEN1 (presenilin 1): involved in, IEA

GO term: protein catabolic process at postsynapse
The chemical reactions and pathways resulting in the breakdown of a protein at a postsynapse.
Identifier: GO:0140249
Parent terms: is a protein catabolic process at synapse
